Gene list: muscle
Organism: Danio rerio
Source: FishEnrichr library Anatomy GeneRIF Predicted zscore
Set type: genes predicted for the term from their co-expression with genes already linked to it

Genes (32):
- lama5 (laminin subunit alpha 5)
- cdh2 (cadherin 2, type 1, N-cadherin (neuronal))
- dld (deltaD)
- nrarpa (NOTCH regulated ankyrin repeat protein a)
- yap1 (Yes1 associated transcriptional regulator)
- foxc1a (forkhead box C1a)
- boc (BOC cell adhesion associated, oncogene regulated)
- frem1b (Fras1 related extracellular matrix 1b)
- rock2a (rho-associated, coiled-coil containing protein kinase 2a)
- zeb1b (zinc finger E-box binding homeobox 1b)
- erbb2 (erb-b2 receptor tyrosine kinase 2)
- smo (smoothened, frizzled class receptor)
- myh10 (myosin, heavy chain 10, non-muscle)
- fzd2 (frizzled class receptor 2)
- wnt5b (wingless-type MMTV integration site family, member 5b)
- cav1 (caveolin 1)
- myo1cb (myosin Ic, paralog b)
- notch1b (notch receptor 1b)
- cemip2 (cell migration inducing hyaluronidase 2)
- amotl2a (angiomotin like 2a)
- dusp6 (dual specificity phosphatase 6)
- cdon (cell adhesion associated, oncogene regulated)
- angptl2b (angiopoietin like 2b)
- lamb1a (laminin subunit beta 1a)
- notch3 (notch receptor 3)
- net1 (neuroepithelial cell transforming 1)
- cdh5 (cadherin 5)
- ptch2 (patched 2)
- fbn3 (fibrillin 3)
- wls (Wnt ligand secretion mediator)
- ephb4a (eph receptor B4a)
- fgf3 (fibroblast growth factor 3)
